# ruffle

Organism: Homo sapiens
Source: Harmonizome dataset COMPARTMENTS Curated Protein Localization Evidence Scores
Set type: cellular component
Association: protein-cellular component associations by integrating evidence from manual literature curation
Measurement: association by literature curation

Projection at the leading edge of a crawling cell; the protrusions are supported by a microfilament meshwork. (Gene Ontology, GO_0001726)

Genes (125):
SH3YL1 MACF1 NME1-NME2 NME1 NME2 NF2 SNX9 PPP1R9B PLCG1 ADGRE2 SNX5 C2CD5 CLASP2 SNTG1 ITGB1BP1 RAC1 PTK6 PARD6A WWC1 S100A6 FERMT1 BCAR1 IFIT5 MTMR14 PALLD
AMOT RPS3 MYH9 PIP5K1C PIP5K1A MYO5A PDE4A S100B MTSS1 PDE9A ARF6 CLIP1 PAK1 CDK6 PLEKHA1 PODXL FAP MYO6 CD2AP RIGI BMX KANK1 EPHA2 ITGB1 ITGB3
NHERF1 BAIAP2 DIAPH1 ASAP3 MEFV VIL1 APC S100A11 ARHGEF2 AIF1 ITGAV MTM1 SPATA13 INPP5K INPP5J KIF18A EZR CIB1 TESC FGD2 FGD3 PDPN FGD1 ROCK1 CYFIP1
PLEK ARAP3 TPM1 PACSIN1 ARFIP2 MYADM ARF4 FGD4 FGD5 EPS8 ITGA5 ALS2 RINL DBNL AKT2 FGD6 EPS8L1 EPS8L2 CTTN ABCA7 LCP1 TIRAP TLN1 TRPV4 COBL
LAYN GAS7 MYO9B CDKL5 FRMD4B TLN2 CIT RHOA CDC37 EPB41L5 ANXA2 PDLIM7 ATP6V1B2 ARHGAP1 PLA2G4F FGR TNFRSF12A RAB5A TWF1 CYTH3 RDX GSN TRPM7 SH2B2 RASA1
